Organism: Homo sapiens
Source: Harmonizome dataset ChEA Transcription Factor Targets (part 1 of 2)
Set type: transcription factor
Association: target gene-transcription factor associations from low-throughput or high-throughput transcription factor functional studies
Measurement: association by data aggregation

Genes (6489):
PRPF19 TNFRSF13C UFSP1 MMP25 OSBP2 CHIC2 CUL5 ESM1 ANKRD54 EDARADD NPC1 SLC5A1 ASPM MON2 SETDB1 ABCF2 EPHB4 PDP2 MICB OLIG2 CLIC5 HTR3B BCL2L11 CNOT8 TTL
NMUR1 MGAT4B H1-1 SLC16A9 PALMD PDE1C MRPS12 PLPP3 RGS4 TRAPPC12 FNDC10 FBN2 SETMAR ANLN ZMYM2 SMARCA5 UBC FPGS TSHZ3 ZNF503 EIF3B CCR6 LDOC1 PPP6R3 GLIS3
BORA MANEA PHF21A H4C1 XIRP2 PPP4R4 ACOD1 PTCH1 CCND3 UQCRH PPP2R5C KCNE2 H1-5 NMUR2 FBXO27 TYMP TDRD3 TOP3B ZMYND10 FBXO15 NAV1 MRRF YBX1 RGS20 PHACTR1
GLI3 GINS2 DIPK2A DAZAP1 RHD TPX2 ISOC2 BTD MRFAP1 IRX2 PDYN PCDHGA11 HSPA4 AAMDC ST6GAL2 AHNAK PROX1 AMIGO2 TLCD1 CYSLTR1 DNAJB2 TPD52L3 VPS25 PAX6 SLC45A4
FIGN SDHA GABBR1 TGFBR3 DNAJC3 KHDC4 ZNF592 CACNA2D2 NAA50 ALG12 DSC1 ADORA1 TTLL6 CHN2 GNAI3 RO60 GPR108 LRRD1 H4C13 H4C14 BUB3 EIF2A ENTREP3 TAF1C HIC2
MALT1 SREBF2 PSPN LARP7 EFL1 PCGF2 LONRF1 TMCO1 ZSWIM7 USP28 RPTOR SLFN13 MAST1 KATNAL2 DTNB FLNB MYH9 TENT2 DEF6 NASP DCTN4 PDHA2 GFOD1 VNN3P LETM2
TMED8 PKD1L2 RPL27 BOD1 H2BC9 SLC29A1 CORT VWF RAC1 ASCC2 HEATR5A CCNF ZNF175 ABCA7 FAM124B RAB15 MTRFR KCNQ2 TMC1 TEX19 SDC2 DBT TAAR6 NOP58 CANX
STAT6 GLCCI1 RYR3 CTDSP1 CAPN7 SYT13 RBPMS2 ALPK3 GNG2 TEAD3 PFKFB1 RTCA SLC71A1 TXNDC5 SLC30A1 RTN4 BAZ1B HAUS1 TPRKB ACVR1B OR7A5 TRIM62 SPAM1 PIAS2 ICAM1
NKIRAS1 RARS1 MCF2L POLR2D RALY DDX5 MPV17L RNF24 RNF149 NRF1 TECR MZF1 SP9 EBP FGD4 NIP7 RAD54L DNAJC28 GORASP2 NUDT4 PSENEN ZBTB22 BCAT2 MEAK7 CNN3
FOXJ1 TEX44 ABHD11 ZBP1 HLA-DRA FCHO2 MOCS3 SRD5A2 AMDHD1 KIAA0753 SPACA7 ZSWIM9 HDGF H2AC11 SFN OGA GATD1 RNF5 ETFB HLTF FAM120C ZDHHC1 LGI1 XK ARSF
USF1 MAP3K1 FRAT2 GDF3 NGRN FZD10 TMEM135 SSBP2 NDUFAF4 PYGM TOPORS NID2 ARMC10 ACOT9 SLC44A1 ARHGAP11A PIM2 ADRA1A HDAC11 LAG3 SFSWAP CCDC117 SLC9A9 HK1 PITPNB
EPHB1 CDH13 PBK PALLD NPHS1 RNF151 MAN2A1 CHSY1 ZBTB5 ZNF281 LPAR4 SLC35F1 ACP5 SPART EIF4E1B UBR7 PGA5 PKP4 ZNF300 ADIPOR2 SLC41A2 CTTNBP2 TRIM13 CALM3 WDR77
ABCG1 ASCL1 ROR1 GSPT1 FGF19 PPIL3 SLC44A4 IDH1 HSPA5 SLC39A10 TRIM8 CSGALNACT1 PPP1R42 MYO19 TRPC4AP HNMT ADO HCFC1R1 PEX6 ZSCAN5B CCT6B EEF1D SAMD4B CNOT2 TAGLN3
GTF3C4 TARBP2 NDUFAF1 MSC ZFYVE27 ETV5 AMOTL1 PDE10A CNN2 DLST DYNC1I1 RCN1 SIRAL1 MB21D2 ZNF584 GGPS1 NFKBIA LSM10 SDC4 HPS1 STK36 OR4D9 TBX5 PTH1R CTH
GRINA CCDC81 MLEC MESD TBX4 LYPLA1 ZFYVE28 PTPRJ PCMTD1 HK3 MED24 NPEPPS HYAL1 STX11 ZNF398 SPATS2L KIF20B INAVA DIAPH3 ARHGAP15 KLRB1 HINFP ABCD4 FBXO36 SLBP
CYB561 EOMES CST3 EIF2AK3 KRTAP3-1 OR2B3 GTSF1L COL14A1 RAB3IP GTPBP1 SAP30BP MPP7 NEUROD1 LAMTOR1 RABIF PATL1 SNRPN DGCR2 RPL22L1 SP8 LOC101929327 IDH3B CDSN PATZ1 CDC27
INO80 PIR TTLL11 ENC1 TLX2 NR3C2 ZFP42 SVIL HRG MPEG1 SALL3 CREB5 BCO1 KDM4B NUP54 MPDU1 ALDH3A1 TRAPPC8 ANP32B MEIS2 POGLUT3 TLX1 UHRF2 SLMAP LAT
NCAM1 PSMD5 NECTIN1 RALGPS2 PAX9 DPYSL4 DPYSL3 DPPA5 PCDHGB5 PECAM1 GPA33 RABGEF1 SERF2 N4BP3 ZCCHC8 KLHL13 RAD21 HK2 FTSJ1 OVOL1 NUDT5 DENND1B USP27X HAUS2 ACP7
ADAM9 UTF1 DOK3 SNCB KCNS3 SCAPER KIAA1143 SKIL PLSCR1 BRPF3 ASB1 NPFFR2 HACL2 ITM2B NAPA DDX18 HES1 AK5 STAT3 TRIM16 CRK SHOX2 GPR162 LENG9 BATF
FN1 A2M SLC39A9 CSNK1E CASTOR1 JAKMIP1 BMP2 SOCS2 TEX11 RGS9 PEAK1 THRA SAA3P SPRED1 F11 ATL1 ALDH2 ISLR MRTFB ABCG2 TIPARP MLST8 INF2 RGS10 H2AC16
AGER PF4 SLC3A2 IFT27 RABGAP1L FOSB CHFR BORCS7 FOLH1 MMP20 PPP4R3A GFRA1 KIF11 ALG9 HOOK1 OTUB1 HMGB1 NICN1 BMP7 TRMT1L EFNB2 SLC6A15 B3GALT5-AS1 TMEM209 TMEM109
CYP2U1 MAT2B PIERCE1 ACO1 MAML1 VRK3 TUBA1A WWC1 TBC1D24 GPS1 STAT1 ECHS1 PPARGC1A KCNH7 ZMAT5 RASSF1 UCP2 RPLP2 CYB561A3 CACNG8 MRI1 RPS18 NFATC4 LYZL1 ALDH16A1
CTNND2 MCM10 REG3G ARL4D ELL2 TCL1A SLC60A2 KRT85 NPY1R RBM48 CD4 PGM1 TNFRSF18 MT4 RAD51D CLOCK PCCB CKAP4 THAP8 TSPYL1 YIPF5 SPINT2 MYO10 NODAL SPP1
ZNF148 RAB11B CCDC124 ZNF280B PLAUR TMPRSS11A ACCS CSTB FMNL1 TMEM192 SLC9A2 RAB3GAP2 TRAF7 DKK1 MAMDC2 ZNF655 C19orf53 EZH2 RREB1 SLC18A3 MMP23B NFATC2IP UACA DHRS7B VGLL4
BCL3 G0S2 CNBP FLOT1 PGAP3 ANKMY2 KRTAP13-4 PDE7A IFT52 CERS2 EI24 EHMT1 DEDD PRKCQ PSMD9 FANCD2OS PAPPA ZBTB17 SOX5 PLEKHF1 SPECC1L SPOCK3 GPX4 PRCC ATF6
DIAPH1 CARNMT1 DFFA CDPF1 MKRN1 SLC7A8 ELOVL7 IGF2BP3 GCM2 OR10AD1 SPOCK2 SORBS1 CEP19 APBB1IP CEPT1 ZKSCAN5 SPRY2 RNF182 KLHL26 FKBP7 NFAT5 GPAT4 THBS2 AVPI1 SLC38A10
SRSF1 FBXW11 SPMAP1 ZBTB44 TUBG1 MPHOSPH10 PDE1B TOR1B TP53I11 HOXC13 TCF4 AQP9 ACP1 SMIM12 NQO2 COL12A1 ASB6 ZMAT4 KCNG3 H2BC17 MCF2 WWOX ZC3H3 MRE11 MAP3K6
CNOT11 SLC20A1 RAB5A PRAG1 SYS1 BMP8A AFF3 PLD4 TSLIG3A FSTL4 IMPACT APOBEC3G CCP110 DISC1 HSCB PCDHGC4 SMC6 GRN PODXL P3H3 IGFBP3 RERE FIGNL1 NR4A2 PPIP5K1
IGF1 STN1 KRTAP13-1 TOR4A HAGH TMEM144 STK32C ATP11B PCMT1 PXDN BMI1 JKAMP H4C7 FAM20B THBS1 DNMT3A CALY PHGDH METTL17 COPS6 RABL3 WT1 ATP2A2 SLITRK6 NREP
RPS10 ST3GAL4 ARHGAP19 STK16 IL17D EMC8 TRIP11 TKTL1 MBP HNRNPH2 ATG13 COMMD5 CSNK2A1 COL21A1 TNNI3K RESF1 RARB WFDC6 PLEKHH3 NDUFA13 MLXIP WWP1 DBP DOC2B ARMC6
WDR17 GRK6 CCS SYNJ2BP COMMD7 SUGT1 BMPR1B RPP25 SPP2 AGAP3 AFG3L2 SERPINB13 PNPLA3 NOTCH1 PIK3CB DVL2 FMN1 B3GAT3 EME1 MAPK14 HSP90AA1 NRXN1 SH2D3C ZNF512 CTIF
GAB1 PARD6A MYL11 ITIH5 ATG101 ZNF189 ASPA SGIP1 TAS1R1 UBA2 SEZ6 SHCBP1L CLPP NKX2-1 RMI1 ZDHHC13 CCDC54 SLC7A11 ZNF274 CATSPER3 TWSG1 THY1 STING1 DRC5 KIRREL3
TMCC3 CHD2 UBD SLC25A20 DPP3 FBXO3 PLLP CCDC25 ITGB6 PIK3R4 BUD23 GLS2 GAST CDIN1 VHL ADORA2B DTWD2 TOP2B MEGF9 SELENOK ELOVL6 ZBTB12 CMSS1 DOCK5 KIRREL2
DPPA3 TRAP1 RPH3A LTBR SSNA1 ACLY NEK7 ETV3 DSCC1 FKBPL BGLAP LRRC1 UGCG DLX1 IL7 NT5C2 SLCO4C1 RND3 CALHM1 B3GNT1 ASF1B MYH6 WARS1 MRPL39 PPP1R15A
ILF2 GPR84 H2BC6 RFT1 AGPAT5 LRP2 FPR2 DAPP1 IST1 ZRANB3 GSX2 STEAP4 ARFGAP2 SYAP1 RIC1 SRSF2 COMMD10 CYP2B6 ADRA2A PHAF1 ACP6 ANXA5 OR13C4 ITPKA KLK1
KBTBD12 MED26 OOEP MME PHLDA3 NSUN6 CHCHD10 TIGAR GRAP2 FANCA H2AC18 OCIAD2 BCKDHA POLR2I ATF7IP2 GRHL2 ZCCHC12 SRCIN1 PPP1R14D SMARCAD1 ALPI ADPGK TNIP1 C1orf174 MCPH1
GAS1 CLMP NAPRT AP2M1 ECHDC2 STOML1 H2AC4 TAF1 RNASE12 LRRTM3 MUC15 RPL10 KIF5A GOLM1 ARMC2 SLC6A6 CAND1 RPAP3 MAP3K12 GLG1 SFXN1 H2BP2 SELENOH IMPG1 PIGK
PRSS23 LRRC15 RBM6 SALL2 SFRP2 NT5E NEK8 MYO18A SPEN MED12 TKTL2 WDTC1 COQ5 BCAS1 REXO2 DHFR2 KPNB1 MPLKIP ALPL ERC2 ANAPC4 ACP3 PP2D1 FZD7 RAD18
CABLES2 ANAPC16 SERTAD3 EIF3F PDE6A CHMP2A BLM CPSF4L ASPHD2 MRPL11 GLI2 TIGD4 TCF25 STT3B TIMD4 NKX6-1 M6PR METTL18 ATP6V0A4 CEP55 DEDD2 NDUFV1 XDH ARHGAP1 PTPRF
NUDCD2 FOXR2 SNRPE OSBPL9 KICS2 LRRTM4 TMEM51 RALBP1 WNT3 SLAIN2 B4GALT1 RALGDS OSBPL1A NSD3 CLSTN2 ACCSL SDHC TCTN1 MGME1 NAALAD2 DTX2 MID1IP1 BRD2 KCNK1 WLS
RIC8B GGH APLP2 PELI3 BAG2 TOR1AIP2 SVEP1 CAMK2N1 SLC18B1 ENKD1 HOPX ASB16 PCNT CD180 FRS2 ZNF224 HM13 S100A13 ADCY5 STAP2 CEP126 ABCB5 NKX2-2 ZFAND2A PCBD2
ZSCAN2 RUVBL1 NOLC1 COL16A1 KIT UIMC1 CLEC12A SPEF1 NEIL2 FAABTP BTN2A2 NAA10 RLIM FTSJ3 DDX42 CEP57 RPLP0 AHSA1 UBB TATDN2 FUS ABHD17C PLA2G5 FOXO3 H3C1
ACSM4 PLPP1 NINJ1 PYCR3 NUP107 EPS15 CCDC187 CENPN RPIA TNKS PEX7 NLRP6 RAB19 H3C7 SUGCT PSMD14 IDH3A RARG ELK4 CD83 PITRM1 KATNAL1 CLDN9 LOC152586 AARS2
PLEKHA5 FAM13C ESR2 TRAK1 RPL13 SERTAD4 TXNRD1 HSD17B12 KLHL8 ARRB1 SOCS7 TSHZ2 TEC LMBR1 ANKRD26 MAN2C1 YTHDF2 H4C6 RPL30 FANCL SH3RF2 CALU PAIP2B ZNF143 HNRNPD
DTNA PRKCSH CDCA7 GSG1 TDRKH POLR2M DDX17 FXYD5 MIX23 JARID2 TLE6 LMCD1 ULK1 USP4 XPNPEP2 SAMM50 NRP2 SIGLEC8 CD300LD XRCC1 MOGAT1 IGSF8 MKKS TRIM39 ATP5MG
SLC41A1 FLJ44313 ARL6IP5 SFRP4 BLCAP CCT7 APOBEC3B NPNT UTP6 AEBP2 SSPOP PPP1R15B CHST7 DOCK3 ZNF608 METTL9 ICAM5 MNAT1 FBXO34 FBXO38 LBX1 DHDH SGSM1 HPS3 EPAS1
PPP1R16A COL3A1 CFLAR TMEM97 ADAMTSL1 MIB2 SS18 PPP1R3B CAMK1D ZNF414 KTI12 ZFP36L2 C19orf44 ZCCHC9 SHF IGF1R CPNE5 OSBPL3 GBX2 IMP4 NSF TLE4 GLYCAM1 EXOSC9 MCM6
CLN3 MAP3K3 IFNG TUBA1B GRHL3 HSD17B11 RBM14 HMGXB3 CCR9 BRD1 GLRX5 ANKRD1 EPHB3 BRK1 PDE4A TRIM26 LAMTOR2 MOB2 SLC12A9 ZNHIT3 SLC30A3 HEY2 GRAMD1A TOX IFRD1
ECT2 YES1 HOOK2 ARIH1 MCTP1 TLNRD1 EGLN1 WDR1 BAHD1 GDAP1 MCRS1 ACVR2A TMEM70 NUP205 LRRC4C RPS21 ARSD UVSSA DLL1 CLEC7A MPP2 SKAP2 FCGR1A CALM1 MYL6
REV1 KCNIP2 SCMH1 HNRNPUL1 RAB3D SETD1B TFDP1 ZNF226 RALYL TSPAN32 ZNF521 ARL14EPL GPR31 USP49 GRM8 PIGX TRPS1 MBNL2 ATP5PD AP1S2 LARS1 SYT8 PPIC LEPROT TRIM22
MEA1 H2AJ DMRT3 LOC101928761 KCTD16 SPACA5 ACSL4 TFRC TMEM208 KSR1 NXPH1 NTN3 SSR2 SRMS LRMDA FGF3 H3C2 ZNF502 AQP8 GYPC ADRA1B CGA NAA35 PSMA1 CHPT1
ERF RFX3 COA3 SFMBT2 UBE2S CSPP1 TJP2 HERC1 RBM41 FKBP5 NDUFS4 MPPE1 GPR88 PPHLN1 FGF1 DUS3L ACTRT2 SIK1 INPP5D CDCA5 PREP RYBP ALG8 ARID3B ETV6
PLCB3 CRLF3 FKBP1B CPA2 PLXNC1 ZBTB4 CSTF3 WDR20 ANKLE2 MXD3 BLZF1 MS4A4A SPHK2 CHID1 CDH5 FBXO9 TNFRSF10B PGM3 PACSIN2 PPIF ANKRD10 ZNF484 FBLN1 PRR3 ACTN3
GNAT2 YWHAQ FAM221A MRPS16 ATOH1 NCOA4 KLF7 PKD2L2 FADD ESCO2 PHKB LILRB4 RBM45 SCN2B PAM16 ACVR1 PORCN VPS35 DPPA2 CIPC TNC OSBPL6 PRAM1 TMEM59 FNTA
BRINP1 PDGFRA OR2L2 LZTS2 LRPPRC GBP2 RBFOX2 ZNF185 GIPC3 SLC27A4 SASS6 ENOX1 C17orf67 RPRM RPS27A USPL1 ABCB7 RAPGEF3 MMP14 SLC30A7 WRNIP1 NAA38 WDR55 ACKR3 CHST15
WSB2 DDOST FNDC7 RPL37A SMYD1 BAHCC1 FAM135A SCARB2 TM9SF3 PSMB3 NDUFAF5 EPB41L2 ZFPL1 SBK1 PLEK2 RAB2B LY6H CRELD1 GFM2 FXYD4 SH3PXD2A ACBD4 TRIB2 DDX41 PDE4D
EZR MTRF1L SLC35F5 TENM4 TRIQK KCTD4 PTPN3 ZNF687 PKDCC PPP2R5B IKZF1 DMD ADAMTS6 B2M EZH1 ATP5PF FKTN TWIST1 FGF18 EXOSC5 XAB2 TOP3A PCDH7 COX4I2 TMEM98
TFB1M B3GNT7 TCTA CSNK2A2 HOXC4 CNGA1 RORA GAPDH ETV2 DLGAP3 SEC22C PITPNM3 TKT PLEKHA6 ZNF24 ING4 CDKN2AIP MPND NIF3L1 A4GALT TMPRSS11D AGAP1 SPIRE2 COX11 ARMCX1
CXXC5 FGFR1 HSP90AB1 TNK1 CEP57L1 OR51M1 NIPSNAP2 SLC9B1 LRRC75B MED17 OR1M1 EPB41L3 CBX3 DCLK2 CCDC77 PDPN CPSF4 MRPL15 PLP1 TCEA1 CDK12 YPEL4 NDUFS2 TIMM17B GPR37L1
PTGS1 DESI1 VCPIP1 MRM1 CYLD WDR7 CKAP2L EIF1 SIX3 DEK TUT1 NXPE4 TRPM3 PAH EIF4EBP1 SAP30 TUFT1 PCSK1 LDB1 CRISP2 SLC24A3 MAP4K3 ZW10 UBE2Z POLR2A
OR10K2 TANC1 TMEM125 GFM1 MSX2 DNAAF10 TMEM106A ZBED5 NOTCH4 FAM135B HSF4 HOXB9 B3GNT6 MCTP2 SLC6A1 CNTNAP3 OSBP EEF2 NOP56 DYM EYA2 IFRD2 ARHGAP26 RNF32 CCDC102A
MICA E2F3 CD248 ERH PRELID1 EIF3K ADGRG5 SEC16B DCAF1 ACAA1 APH1A CTC1 ATP1B1 TNK2 KITLG ANKRD17 TOMM6 TCERG1 ZNF25 NUDT9 PEA15 TOR3A RPS23 ANKFY1 ZRANB2
H2AC8 MIF TMEM184C NEDD4L NXT1 PYCR2 H3C11 UCHL1 SMNDC1 DUSP12 IGSF1 ZNF585A GMPPA MSH2 NKX1-2 FERMT2 DMTF1 TANGO2 PACRG PKIG PAFAH1B1 ERCC4 ARF3 CC2D1A SAA1
FBXO40 GABRG1 ARHGEF10L C17orf100 WDR47 PCDHB1 H2AC15 TIMMDC1 BCAT1 ZIC5 SCAND2P ZBTB7A SLC6A7 TEX2 CDC25A MYCN GSTP1 KDM3A NSD2 NCOR1 ZNFX1 ZNF566 SLC38A4 PRADC1 SLC22A23
HEXB TRPM1 LNPEP SLC4A1AP RNF208 NTRK2 CAMK1G ELAVL4 MORC1 CDK14 ERGIC1 DBF4 PIF1 ZFYVE1 SFRP5 HILPDA DNAH17 TMEM184B SLC26A5 NDUFA8 UBAP2 REEP3 AMD1 MEF2A CCDC33
QARS IMPA1 LRIG3 ABCD3 LBX2 OXA1L MYOF CFAP96 LAPTM4B PRPS1 TMEM63A GATA6 TMED10 ZDBF2 UBE2V1 CDKL3 COPS7B ATP11A VPREB1 UFSP2 ZFAND6 SARS2 HELLS SOX15 MYO6
YY2 MCUB COL13A1 RAB1B ANGPTL1 PRPF3 RPS8 SLC15A4 HIP1 ARMC9 BZW1 USP16 SSTR2 SAMTOR BMPR1A THRB MTVR2 FDPS WBP11 MRPL28 IRX4 GABRP CYP2S1 PMS1 HSPBAP1
WDFY3 PRAP1 THADA LAMC3 NPTX2 SDCCAG8 H2AZ1 TMEM132C EXOC4 ARID1A PGAP6 GLO1 BAG6 CLIP3 PELP1 BCL7B HIBADH PHYHIPL USP7 PPIA GLT1D1 COA7 POLE4 OR5B3 ADAMTSL4
PRPF39 RAB39A CYP1B1 NSUN4 SERAC1 CASZ1 TNFSF4 TLR8 SLC16A2 TUBA1C THAP10 P4HA1 POU2F3 SMG5 TBL1XR1 TFE3 STRIP1 CYP3A5 PAK4 FRY LHX4 GALK2 PLEKHF2 KIF23 F10
POLI CNPY1 GBF1 CABP4 PAX7 OGFOD1 IQCK NPM1 KANK3 CA12 UBE2A MAP2K3 GLRX AOPEP ACVRL1 CLPS GJA4 TFPT ATP6V0A2 CALM2 ADAMTS5 RAB28 WIPI2 CHST3 U2AF1L4
KLHL32 WDR12 FYB1 OTOR PPP2R2D SPARCL1 MTMR12 TAF4 XRCC2 TAF8 NPAS2 RNFT2 RHCG TENM1 PDCL2 CENPL HECTD3 MOB3B MREG BCO2 YWHAB GSTA4 MYL12A ACOT8 SCGB3A1
NIPAL1 STK35 IRX5 ZDHHC8 RAC2 LAMC2 H4C12 SH2D4B PTGS2 C6orf141 AGTRAP GSK3B EPB41 PRR11 MTRES1 APBA1 C1QTNF3 RPL9 CHRD MTMR3 TTF2 OR2C1 AGO1 NIT2 FAT3
AHCYL2 TM4SF5 ETAA1 HDAC4 AMZ2 CYP24A1 BCL9L PLEKHA2 FAR2 CLDN3 SKA2 RHPN2 NUP50 NFATC3 PIM1 NME7 ARL8A FBXL6 GPR153 EXPH5 WDR19 SAMSN1 PPARD CLRN1 ZNF664
GOLGA3 H2BC15 SCNM1 DARS1 ZNF704 TPM1 AP5M1 LYRM7 PIWIL4 ATP10D TMEM150A LACTB RAF1 CSMD1 KIF21A PADI4 ATF7 IL23A PRRG2 SLC35F2 SLC25A51 KLHDC8A FTH1 MYH2 OPALIN
FAF1 CHEK2 PCDH17 ZFR DEMA1 NACC2 AK3 TRIL NUP133 DPP6 HBG1 CHMP1B ZBTB41 AANAT SKP1 CRY1 CABP1 B3GALT4 OR8U1 RSPH1 ANO8 DCTN5 COA4 ARRB2 CDS2
PABIR1 SLC7A3 BMP4 MIDN COX7A1 NGDN GRPEL2 NFKBIZ SH3BP5L SLC39A14 ADGRA2 ZDHHC21 GGNBP2 HHAT KLHL18 H4C4 CD36 POT1 ADCY4 LONRF3 TEAD4 DNAJB8 DYNC1I2 ADAMTS7 PKMYT1
ARHGAP21 SLCO2A1 VCPKMT MORN3 PALM2AKAP2 CPA6 CLDN4 ITSN2 SIN3A APC AURKC NDC1 LRFN5 STMN3 SWT1 FHOD3 MACO1 CFAP68 PCDHGA10 TMPRSS13 RAP2B ATG14 APOBEC1 TSHZ1 MTA3
KIAA0319 PPM1B NDFIP1 IFITM3 MYF5 EMC10 GOT1 HIGD1B CAVIN3 GBE1 GAS2L1 VCP SMARCC2 PNPT1 CSRP1 TPPP3 HOXA9 MATN3 TSPAN33 EIF4E3 FIZ1 APOA1 HOXB2 PTN EPHA4
ANXA6 TNRC6A SLC35G1 ACAT2 PRRG4 ATG4C CAB39L DMAC2L CRYGS ELAPOR1 CHPF2 SIM2 LOXL4 MED25 SERPINB6 MAGED1 CIDEA PIK3R2 ANTXR1 ISG15 GRTP1 CALHM2 DCUN1D3 BANP TMEM94
HSD11B1 PTF1A VMP1 PKIA CRB3 WNT8A SHPRH KLF2 ZC3HAV1L FLACC1 MANBA ALAS1 RDX SERINC5 MAFB ATP6V1B1 PDCD1 PBDC1 GALNT18 KIF9 LRRC9 WASL COX4I1 SLC27A3 ARHGEF3
WNK4 WDR5 NRCAM KCND1 GCK FAM168A KAT8 RMND5B PDF PURA EEF2KMT CSRNP1 SYT7 PRKAR2A RPLP1 NSL1 PLIN3 JAG1 LYPD6B KRT18 HAT1 FANCG ABCG8 H2AC17 ZNF462
PPT1 BACE1 FBXL8 PMAIP1 FARSA CPA5 MBLAC2 PUS1 GIPC2 SULF1 CSN1S2AP FAM204A SCD NF1 MAN1C1 FAHD2A NAA30 CHMP4C AMPD2 LPIN1 TNFSF12-TNFSF13 ELMOD3 NKTR MED21 CLDN14
LYPD1 NRARP TRIM9 BEST3 ZC2HC1A ERLIN1 CABCOCO1 UFC1 SYCP3 IL18RAP RADIL CFL1 CISD1 ZP4 C2CD2L OSM SPPL3 CDK2AP1 PIP5K1C MAP1S YIF1A PHIP KBTBD3 TUBB2B ELFN1
APOBEC3D CBLN4 ENSA FRMD4B DYNC2H1 MYOZ3 PDLIM1 CDC42EP3 SRP19 CHML ALG13 HRH2 NKAIN1 SEPTIN11 IMMP2L USP37 GNB3 PAM VWA3B GALNT14 GPR6 TNRC18 PHF21B FAHD1 PAX3
DLL3 CAPZA2 DUSP23 MTNAP1 MSRB2 ZNF182 NAGK MRPL38 RASGRP1 PMP22 LRFN3 NUPR1 EIF4B SLC13A2 DACH1 DUSP11 CFC1 KRAS LRRC34 EVX2 IFT70B LRRCC1 PRMT3 PTMA ANGEL2
TSC22D4 RGSL1 GAD1 CNTF DNAAF9 TSNAXIP1 LEFTY1 ACTN1 IFITM2 YAP1 TRMT10A FAM3C TDP2 NOSIP WAC ABR PLXNA1 PSD3 PPEF2 ZNF385A CCDC39 PPP1R2 TRADD GFI1B VPREB3
NRXN2 UBE2V2 SRRM2 PDIA6 SOX11 ACKR4 POU4F1 TMEM229A GLRX2 SLC35B4 SMG7 ZNF436 FRS3 SAXO6 PIP4K2C POMGNT2 GFRA3 KCNA7 RPS2 TBCCD1 MRPS10 CEP128 SF3B1 KCNN1 GNPNAT1
MTHFD1L CALCRL DDX49 SYT17 TNFSF9 HOXB5 KMT2B PHF11 SFRP1 LEPROTL1 CHD1 SLC17A9 SCAMP2 ZNF219 TCF7 NAP1L2 AJAP1 MGAT4C CASP6 CBX5 HOXA10 DENND1A CD82 ARID2 YWHAG
PLA2G1B GNA14 PGLS ZYG11A IZUMO1 ATPAF2 DDX20 KRT12 UBP1 LCA5L DHX32 GATAD2A NABP2 MAPK4 OR5AR1 DYNLT2 TAF5L ZNF423 MAGI2 TRIM45 IQSEC2 DCDC1 POLR1B PKD2 CDA
RASSF4 SQLE SNX16 PNMA1 VLDLR PRSS50 ILDR1 CCNYL1 TDH C1orf210 TMOD3 SCHIP1 ANO10 ZBTB18 SCRN3 IGF2 CDC45 SEC24B CAMK2B BNC2 TBC1D8B RHOT1 TAAR8 ARVCF ZBTB39
FAM91A1 MORC3 RCC2 CAAP1 UGT2A3 CERT1 EEF2K SINHCAF CD200R1 NKX3-2 RHBDL3 URI1 PAQR8 BCAR3 GPR139 TRMT2B FGGY KCNJ4 PIK3R1 SNW1 HMG20A EIF2S2 ARNT TNRC6B MVB12A
DVL3 PTRH2 EFNB3 ATP5MC2 BACH1 IGDCC4 SLC7A5P1 CCDC159 NUDT21 PRAC1 SZRD1 PURG TARS1 VANGL1 LY96 GSTA2 ITGB1 ZNF292 SCAMP3 SLC15A2 BACE2 GGA1 SUSD6 WDR45 ARRDC5
STEAP1 TRIT1 RFX4 DCTPP1 TIMM23 PPP1R11 UBE2K KLHL12 HEXD MIMS1 PNPLA6 ANKEF1 CSTF1 IFNA2 COX7B ATP5F1B PLEKHG4 SOX2 EEF1A1 SEPTIN6 FGFR2 SLC13A4 H2AX KANK1 SEMA3F
LRTM2 CHRNA1 EHBP1 OR52A5 PLCXD1 PRDM10 HOXD4 NADSYN1 G6PC3 PLOD1 XPA CYB5B FREM2 STAG1 ID2 RBM7 SF1 ZNF169 OPTN ELMO1 RNASEH2B SIRPA MAGT1 MECP2 FAIM
IRX2-DT H2BC14 SESN3 APOF VWC2 RB1CC1 HAS2 CDH8 NECTIN2 NPR1 RPSA KLF17 PRKG2 LHPP MRM2 MORF4L2 MANBAL SCN1A RERG PDK1 SIM1 CEP89 LARP6 PDGFRL ACTR8
TIMM10 UNG CLCC1 PCBP1 HAND2 PANK3 TFDP2 SUDS3 ARHGAP8 PRNP PDZK1 PKIB FAM47E RPL11 ZFP57 DYNLL1 GPBP1 ABHD12 RTTN RAD23A GNAI1 DNAH2 ALCAM MS4A7 DGKB
MND1 ANKRD52 CDH6 XPO1 CAST FEZ2 ERP44 PTPN13 HYPK RGS12 CIART PEX1 PPIL2 AP3B1 NAMPT MYCL GPC6 RPL23A CGNL1 HOXB7 GSTT1 PLCL2 DLX5 TIAL1 LACTB2
IQGAP1 SYPL2 TMEM43 GATAD1 CBY3 SCUBE2 HTR2B COPE MARVELD2 KDM4D SNAI3 PIP4P1 POPDC3 ITGB8 STAT4 RIMKLB STYXL2 CACNA1A CP ABLIM1 CRYZ C1orf52 RIMS2 FLT1 TRIM54
CHCHD5 RAB11FIP4 MC5R AFDN LMX1B F2RL1 DYRK3 SOX12 FAM53C CIMIP2A SHLD2 MPI DNAJC15 S100A11 OBI1 TRPC6 KDM2A SUFU ABHD2 PTGES3 ING1 TMEM88 UPP1 SMS KLF15
IGFBP2 TRMT10B CD80 RAB1A PTPRS UTP14A PER3 SLC52A1 JPT1 SLCO4A1 FOXB1 SULT1A1 PRCP MRPL37 MYL9 PAWR RPP21 GSS OR51I2 CDC42EP4 ATL2 SLC11A1 RAPGEFL1 MLX CCT8
EPHX2 OTX1 SUPT6H GNL3L AMACR HEG1 GAN RIPPLY1 RAVER1 POLR3K WNT16 IER5L ERCC6L2 DDX27 GRIA4 CD38 RPL15 HLA-A SLC25A26 CACNA2D3 SYNE2 NAA80 CDK5RAP2 ACTR1A TADA2A
SSBP3 PPTC7 RPS3A ZNF416 STX16 SMIM8 SLC39A2 HHIP ARPP19 MGAT1 LRIF1 KHDRBS1 CD40LG NLRC3 CDH2 PIGT RPL18 RHOU TRAPPC11 ZC3HAV1 NXPH3 APOA2 STAM KCNH8 DCP1B
BCAR1 ARL4A CORO6 H4C8 LEF1 SLC45A1 CNOT9 LONP1 HHEX DRC3 ZIC3 EXOC7 DCX NINL CCDC198 NCF1 TUBB6 SLC25A21 PHACTR3 RFC4 JAM2 KCNIP4 STIL ROBO1 UFD1
TPTE2 TP63 VPS11 VWA3A MARCHF7 SQSTM1 TMEM11 LENEP RAD54L2 CCNB3 SCGB1A1 HTR1D TSLIG1 SLC26A2 AHCY PRKAG2 EPB41L4B SUPT5H TMEM65 KLF6 E2F6 ATAT1 CROCC RALB GPR21
RPS26 IRAK1 TRIP4 CEP112 GBP5 MPZL2 AGPAT4 CRKL EPHX3 CDK17 ZSCAN10 ITGB3BP BLNK ZDHHC19 ZBTB2 ATP6V1G1 HOXD1 KRT23 HTR1B MOV10 BCAS3 PTPN1 EDA2R SKP2 CDK13
WASF3 CCDC38 SYT1 CHGA PFKP IFNAR1 STIM1 DDHD1 SIN3B KNCN GLDC BLVRB NUBPL BEX3 CLASP1 CDC123 COX5A FRMD5 DNASE2 LRRIQ4 CCR7 PER1 LAMA4 CACNA2D1 PSMF1
GALR2 DDA1 TCN2 CDC37L1 SKIDA1 BRMS1 VIM SC5D H2BC8 ZNF174 SLC25A53 LIM2 GOLIM4 PRDX6 INTS2 LYG1 CLDN2 TGM3 LY6G6D WTAP CERKL REN USH1G NSMAF ABHD16A
ARSA TMEM40 EFHC1 DDAH1 CDCA3 SLC6A11 AIF1 DNAJC30 SAT2 ASCL2 SRP68 WNT7B VEGFC DCLRE1C SMAD7 PLGRKT TBC1D12 SNRPA SYN3 OR51G2 AMOTL2 CALR3 DHX35 PIGF LIMCH1
ZNF839 UBR5 SNX32 ADGRE5 NUDCD3 PIK3IP1 SLC16A1 KCNA3 SDR9C7 H4C16 ZNF710 DGKH STMN1 RXRA LIN7C UNC5D COX10 MGAT5 HCFC1 ST8SIA1 SGK3 ZNF225 CALCA CEL TIMELESS
KCNJ6 PPIH MAPK13 URM1 ATP8A1 ALDH1A2 PINK1 PCDHGC5 NDUFAF3 CS TRIM24 NEUROD2 LOC646862 STK32A STK39 REST DLX4 RAB25 YPEL5 DNASE1 NELFA CLDN23 GID8 ZNF408 DAB2IP
PDCD1LG2 CHIC1 ZBED4 RECQL5 TRIP10 WNT5A CCL2 GPC3 SLC37A2 PRAF2 ACTR1B TOMM22 CDX1 BICRA SNX1 CEP85L SOCS4 SIX1 STRM MLLT10 OPRD1 ARHGEF18 TCF7L2 TBCC LBP
SFXN3 KCNMA1 PPP2R2A SDHB MFSD6 EN2 RBBP4 RUFY1 NPY XCL1 AUTS2 ANP32CP CHST4 CCN3 PRRC2A IER2 GTF2IRD2 LGTN LDHAL6B MED19 ZNF280C DNAJC21 SIGLEC5 SLC35D3 ADSS2
KLHL4 LY6E CARD14 MOG UBXN6 MGC39545 TBC1D7 AMDHD2 ATAD2 LTB4R GPRC6A SLC25A27 AASDHPPT SAA4 HCK LUC7L3 CELSR3 VCL ZFAND1 MSI2 SRGAP2 GABRG3 POLR3B L3MBTL3 APLNR
RPL3 TAAR2 KATNBL1 AHCTF1 SLC22A12 TAL1 SACK1D DPP4 PSMD7 KDM2B S1PR2 TPH2 TWF2 PLEKHG1 EVX1 CNR1 DEPTOR RELN NATD1 PITPNC1 SPACA9 SERTAD2 KIF1B POR ZNF526
PSMC5 NTAN1 ITGAV SLC12A2 TMEM39A RASIP1 NUP85 KIFC3 DONSON IDH2 IRGM SESTD1 GPR4 MYO3A RNF125 POLL ZNF296 SESN2 P4HA3 RAD51B PPP4R1 METTL15 PSAT1 MCC EIF4G3
ANXA11 SNRNP48 N4BP2 VPS36 BIRC6 NECTIN3 RELA PPBP LIPH STK40 OPA3 FTL CHAC1 G3BP1 H2AC25 GLUD1 DPYD ITFG2 RPS6KA3 UMPS RGS14 SGCD GJA1 HGF TULP2
RNASE10 DYNLT4 MSL1 ZDHHC17 RAB38 IFFO2 NUDT13 OR7A17 PAQR4 PRDM13 DMRTA1 RUFY3 NMU MYEF2 RAP1A SRRM4 KLHL41 ZNF467 GADD45G DCAF4 MAL CHAT MGAT4A KRTAP5-5 CALCB
TOMM7 IDO2 PLEKHA1 PSMC2 ANKRD55 PGD CYP4F3 HPSE2 INSM1 UFM1 TENT5B CCDC6 ARFGAP3 CDX2 DCSTAMP STAC2 PHF20 TULP4 CPEB4 HNRNPU SAPCD1 TMEM132E PCDHGA1 PIDD1 RDM1
PPP6C RUSC2 UOX MXRA7 PPP2R3A WBP1L C1orf21 ZCRB1 EHF SCYL1 ADISSP MEAF6 ZNF516 ABCC9 LHX3 DOK5 KCNK5 MTA2 FBXO28 STK31 PRPF8 TLCD3A EEF1AKMT2 LOC81691 ABTB3
SCN3A PRRC2B CSN3 ZNF565 FZD8 PPP1R14A RASAL2 PLTP TMPRSS12 C4orf51 RBM39 ZFR2 CELSR1 ID3 TAF12 SNTB2 PAIP2 PPP2R5D GRK3 PPP1R9A ACAD9 ABCC4 RPRD1A DDX28 STAG3
PRG1 VDAC3 UBA3 NFKBIL1 ETFRF1 LRRC2 ROPN1 MDC1 MTF2 SELENOT QRFPR VPS18 HROB NTN1 REM1 KIFC1 MRPS18B DHX9 PRDM5 PGS1 AHI1 ATP2B2 DCAF12 MAGI1 MRPL51
CLCN6 PTPN2 NFE2L2 CCDC120 MBOAT2 MZT1 RAP1GDS1 NOX3 GNAI2 NYAP2 CHST10 TMEM253 PVR IL17RA TNFAIP6 KREMEN2 TNNI1 CSTF2T SAV1 PSME4 NOL9 NDUFAF6 CELF1 RPS6KL1 SLIRP
SECISBP2 WT1-AS FASTKD2 PTBP1 CLEC11A DNMT3L MAN1A1 TIAM2 TRIM60 LOC100130301 GHRH SRP14 SHC1 IRF1 SDK1 RIPOR1 EVC2 FGF14 CCHCR1 TPD52 GTF2H2 RNF10 FBXO48 ESRP1 FNDC3B
CHRNA4 MBOAT7 EYA3 RWDD4 SFMBT1 PABPC4 MDFI FGF4 CFP LYRM9 DIP2C ITPRIP LCMT1 CENPM SCN5A NEUROG2 KCNJ8 ERAL1 NDUFA9 RPA3 SLIT2 TICRR LSM2 ITPR1 ZBTB6
SMG1 RAD54B HNF4G TPRN ZNF106 FNBP4 MDH1B ITGA9 SIRT6 PHB1 GPATCH1 RAB20 ANKRD49 H4C3 RCAN1 CBY2 EMC9 AGPAT2 SLC25A28 CPSF6 AFF1 AKAP9 TSACC PJA1 CD2
CRYGC NELFB LDHA ACD CEP120 NNMT OPN3 GBP4 CSNK1A1 SPINT4 CPNE2 BUD13 H1-4 DNAH8 PDE1A RAB11FIP2 ACAP1 CDK16 AMFR SENP2 DTL TBC1D9 NAT9 ORMDL2 CDC73
PDZD7 TFPI RIGI HSPA1B GRB10 NKX2-3 POFUT4 SPINT1 PDE8A ATP9A C21orf91 MEF2D ZBTB32 SYT9 BDNF LVRN TRIM71 GNA13 TPI1 STARD6 FOLR1 C1QTNF6 SGCE FEZ1 LAX1
FRYL NEGR1 RIPOR3 LST1 ITK CDH1 IL17RD TBXAS1 ZFC3H1 PAF1 CFAP299 RANBP10 HS6ST2 CPEB3 NEFL RAB8A BCL2L10 CMAS ADIPOR1 PHOSPHO1 PPM1D ZNF616 SEL1L MYO7A UHRF1
DHX38 SEC63 PPM1A EBF1 RAP1B SLC12A6 SP1 ARFGEF3 NUMA1 PROS1 GNG12 UPF2 TLCD5 PTGFRN H2BC5 IRF2BPL STPG1 ZHX2 ALDH1B1 FASTKD4 LTA ANP32A MEGF11 KIF3A SLC10A2
FBXW10 ARHGAP10 ZEB1 TNFSF11 ADRB3 PTPN22 ANKRD40 ZNF821 LRPAP1 LRP1B PQBP1 NHSL3 SCG2 DUSP10 NLGN2 FZD2 ARID4B LMBRD2 UTS2 GOT1L1 THAP1 SUPT4H1 CPE APBA2 RNF138

Set: NANOG
Nanog homeobox.  (NCBI Entrez Gene Database, 79923)
Link: http://www.ncbi.nlm.nih.gov/gene/79923
